# PMC7593515 F2

Organism: Homo sapiens
Source: Enrichr library PFOCR Pathways 2023
Set type: genes read from a pathway figure of a published paper
Resource: https://pfocr.wikipathways.org/

Genes (9):
- LATS1 (large tumor suppressor kinase 1)
- MST1 (macrophage stimulating 1)
- NF2 (NF2, moesin-ezrin-radixin like (MERLIN) tumor suppressor)
- CCN1 (cellular communication network factor 1)
- AXL (AXL receptor tyrosine kinase)
- SAV1 (salvador family WW domain containing protein 1)
- CCN2 (cellular communication network factor 2)
- LATS2 (large tumor suppressor kinase 2)
- TAFAZZIN (tafazzin, phospholipid-lysophospholipid transacylase)

Study: PMC7593515
